Organism: Canis lupus familiaris
Source: Gene Ontology annotations
Aspect: biological process
Evidence codes: IEA electronic annotation

Genes annotated directly (1):
- SOCS5 (suppressor of cytokine signaling 5): involved in, IEA

GO term: vascular endothelial cell response to fluid shear stress
Any response to fluid shear stress in a vascular endothelial cell.
Identifier: GO:0097699
Synonyms: blood vessel endothelial cell response to fluid shear stress
Parent terms: is a cellular response to fluid shear stress
